Pathway: BIOCARTA_PDZS_PATHWAY
Species: Rattus norvegicus
Database: MSigDB C2, Enrichment Map gene sets
Note: members projected from human orthologs

Genes (16):
- Acta1 (actin, alpha 1, skeletal muscle)
- Add1 (adducin 1)
- Ank1 (ankyrin 1)
- Cask (calcium/calmodulin dependent serine protein kinase)
- Dlg1 (discs large MAGUK scaffold protein 1)
- Dlg2 (discs large MAGUK scaffold protein 2)
- Dlg3 (discs large MAGUK scaffold protein 3)
- Dlg4 (discs large MAGUK scaffold protein 4)
- Epb41 (erythrocyte membrane protein band 4.1)
- Grin1 (glutamate ionotropic receptor NMDA type subunit 1)
- Guk1 (guanylate kinase 1)
- Ncam1 (neural cell adhesion molecule 1)
- Nfasc (neurofascin)
- Pclo (piccolo (presynaptic cytomatrix protein))
- Sptan1 (spectrin, alpha, non-erythrocytic 1)
- Sptbn1 (spectrin, beta, non-erythrocytic 1)
